Set: Vaginal Diseases
Species: Homo sapiens
Database: Harmonizome dataset CTD Gene-Disease Associations
Link: http://ctdbase.org/detail.go?type=disease&acc=MESH:D014623
Set type: disease
Association: gene-disease associations by manual literature curation
Measurement: association by literature curation

Genes (29):
CYP3A4 GLI1 CCN3 HDAC2 MYC BCL2L1 TFPI BAD GJA1 ABCB1 FHL2 GAL PDIA4 JAG1 BDNF IGFBP2 TP53 CDKN1B FOS TFCP2L1 EGR1 EEIG1 FMOD CCND3 CASP3
AREG MMP2 NUPR1 LCN2
